Organism: Sus scrofa
Source: Gene Ontology annotations
Aspect: biological process
Evidence codes: IBA biological aspect of ancestor; IEA electronic annotation

Genes annotated directly (2):
- KIF16B (kinesin family member 16B): involved in, IEA
- LAMTOR1 (late endosomal/lysosomal adaptor, MAPK and MTOR activator 1): involved in, IEA; IBA

Further genes annotated to more specific terms (11):
PSEN1, SCRIB, RAMP3, INPP5F, AP1AR, OPTN, TRAT1, ECE1, SNCA, POPDC1, PCSK9

GO term: regulation of receptor recycling
Any process that modulates the frequency, rate, or extent of receptor recycling.
Identifier: GO:0001919
Parent terms: is a regulation of signaling; is a regulation of macromolecule metabolic process
Regulates: regulates receptor recycling
Child terms with annotated genes: negative regulation of receptor recycling (4); positive regulation of receptor recycling (7)
